keratosis follicularis
Drosophila melanogaster, Alliance of Genome Resources disease annotations

An autosomal dominantly inherited skin disorder characterized by warty malodorous papules that coalesce into plaques. It is caused by mutations in the ATP2A2 gene encoding SERCA2 protein, one of the SARCOPLASMIC RETICULUM CALCIUM-TRANSPORTING ATPASES. The condition is similar, clinically and histologically, to BENIGN FAMILIAL PEMPHIGUS, another autosomal dominant skin disorder. Both diseases have defective calcium pumps (CALCIUM-TRANSPORTING ATPASES) and unstable desmosomal adhesion junctions (DESMOSOMES) between KERATINOCYTES.

Identifier: DOID:2734
Synonyms: acantholytic dyskeratotic epidermal nevi; Acantholytic Dyskeratotic Epidermal Nevus; DAR; Darier's Disease; Darier disease; Dariers Disease
Parent terms: is a keratosis; is a Genetic Skin Diseases
Child terms with annotated genes: keratosis follicularis spinulosa decalvans (2)
Evidence codes: IEA electronic annotation

Associated genes (1):
- SERCA (Sarco/endoplasmic reticulum Ca(2+)-ATPase): implicated via orthology, IEA based on ATP2A2 (Hsa), Atp2a2 (Mmu)

Further genes annotated to more specific terms (2):
- Gnpnat (Glucosamine-phosphate N-acetyltransferase)
- S2P (site-2 protease)
